# Wnt signaling pathway and pluripotency

Organism: Rattus norvegicus
Source: Wikipathways, Enrichment Map gene sets

Genes (74):
Apc, Axin1, Axin2, Ccnd1, Ccnd2, Cd44, Crebbp, Csnk1e, Ctbp1, Ctbp2, Ctnnd1, Dvl1, Dvl2, Dvl3, Fbxw2, Fosl1, Fzd2, Fzd3, Fzd4, Fzd8, Fzd9, Gsk3b, Jun, Lef1, Lrp5,
Lrp6, Map3k7, Mapk10, Mapk9, Nanog, Nkd1, Nkd2, Nlk, Pafah1b1, Plau, Pou5f1, Ppard, Ppm1j, Ppp2ca, Ppp2cb, Ppp2r1a, Ppp2r2a, Ppp2r2b, Ppp2r2c, Ppp2r3a, Ppp2r5c, Ppp2r5e, Prkca, Prkcb, Prkcd,
Prkce, Prkch, Prkci, Prkcq, Prkcz, Prkd1, Ptpa, Sox2, Tcf7, Tcf7l1, Tmem97, Tp53, Wnt11, Wnt16, Wnt2, Wnt2b, Wnt3, Wnt3a, Wnt4, Wnt5a, Wnt5b, Wnt7a, Wnt7b, Wnt9b

Identifier: WP1288
